meiotic chromosome separation
Bos taurus, Gene Ontology annotations

The process in which chromosomes are physically detached from each other during meiosis.

Identifier: GO:0051307
Synonyms: chromosome separation during meiosis; meiotic chromosome resolution
Parent terms: is a chromosome separation; is a meiotic cell cycle process; part of meiotic chromosome segregation
Child terms with annotated genes: male meiosis chromosome separation (1)
Aspect: biological process
Evidence codes: IBA biological aspect of ancestor

Genes annotated directly (1):
- ESPL1 (extra spindle pole bodies like 1, separase): involved in, IBA

Further genes annotated to more specific terms (1):
M1AP
